# Negative Regulation of Biomineral Tissue Development (GO:0070168)

Organism: Homo sapiens
Source: Enrichr library GO Biological Process 2026
Set type: genes annotated to a Gene Ontology biological process
Resource: http://www.geneontology.org/

Genes (23):
- AHSG (alpha 2-HS glycoprotein)
- ASPN (asporin)
- BCOR (BCL6 corepressor)
- CCL3 (C-C motif chemokine ligand 3)
- CCR1 (C-C motif chemokine receptor 1)
- CDON (cell adhesion associated, oncogene regulated)
- ECM1 (extracellular matrix protein 1)
- ENPP1 (ectonucleotide pyrophosphatase/phosphodiesterase 1)
- FGF23 (fibroblast growth factor 23)
- GAS6 (growth arrest specific 6)
- GREM1 (gremlin 1, DAN family BMP antagonist)
- HEY1 (hes related family bHLH transcription factor with YRPW motif 1)
- HEY2 (hes related family bHLH transcription factor with YRPW motif 2)
- NOS3 (nitric oxide synthase 3)
- NOTCH1 (notch receptor 1)
- PTK2B (protein tyrosine kinase 2 beta)
- ROCK1 (Rho associated coiled-coil containing protein kinase 1)
- ROCK2 (Rho associated coiled-coil containing protein kinase 2)
- SOX9 (SRY-box transcription factor 9)
- SRGN (serglycin)
- STATH (statherin)
- TGFB1 (transforming growth factor beta 1)
- TRPM4 (transient receptor potential cation channel subfamily M member 4)
